Organism: Rattus norvegicus
Source: Gene Ontology annotations
Aspect: biological process
Evidence codes: ISO sequence orthology

Genes annotated directly (1):
- Foxl2 (forkhead box L2): acts upstream of or within, ISO

GO term: female somatic sex determination
The determination of sex and sexual phenotypes in a female organism's soma.
Identifier: GO:0019101
Parent terms: is a somatic sex determination; is a female sex determination
